Transcription factor: BMP6 (bone morphogenetic protein 6)
Species: Homo sapiens
Database: TransmiR v3, literature

Repressed microRNAs (1):
- hsa-mir-21: feedback loop; PMID 19308091
